Transcription factor: MAFF (MAF bZIP transcription factor F)
Species: Homo sapiens
Database: ChEA3 tissue library, endocrine glands
Content: genes co-expressed with the factor in samples of this tissue

Co-expressed genes (300):
NCALD, SCYL3, GMFB, SINHCAFP3, LIN52, UBE2N, USP8, HEPACAM, BMPR1B, SPATA4, ZNF302, RASGEF1B, FZD7, PCDHGA10, PLEKHA3, B3GAT2, APOOL, ZNG1E, UBTFL11, GPM6A, RPSAP48, MARCHF6, RBFOX3, RP11-113I24.1, PHACTR1,
ST8SIA1, LYPD4, MOGAT3, RPL12P13, AC000367.1, CACNA1A, HS3ST1, RNF168, DPPA3, EEF1A1P31, STK31, PDGFA, KCNJ3, KLRK1, PLD5, DNAH12, EFNA5, SENP5, RP11-312J18.5, LPAR4, PRRG3, ZNF26, MYADML, CLDN11, MIXL1,
MTND4P6, ZNF688, SLC25A48, SCGB2A2, GDPGP1, ARID5B, KAT7, RIT1, SLC3A1, DDX4, FGF23, DAW1, DIS3L, RP3-499B10.3, BTN3A2, KCNJ2, FAM124A, RP11-43P5.1, NMD3, TCL1B, RHEBL1, PDCD4, AC073055.2, KHDC3L, RPL23AP15,
RP11-38O23.4, GFOD1, HNF4A, KCNJ15, AC006509.7, LRRC69, ATAD3C, RP1-34L19.1, NOG, TNFSF13B, HMGN1P14, VRK3, CARMIL1, BTBD7P1, RP11-44M6.3, ARHGEF26, RP11-462B18.1, NEUROD2, DNAJB5P1, TEX11, DPP6, MAEL, LMOD3, CNKSR2, ARHGAP42P5,
CYP2C19, NKX3-1, GRIN3B, RPGRIP1, ESRRB, CPEB1, PLAG1, GPR85, KLLN, RP11-680E19.1, RPS6KA6, TUBB8, WIPF3, PRRT2, SCIN, SEPTIN12, BUB1B, BUB3P1, NPM1P40, KNL1, LCMT2, MTHFD2P1, RP11-324H7.1, DNAH3, PPM1K,
RNF122, MORN3, DNMT3A, PPM1N, GBP1P1, USP9YP3, ANKS1B, BACH2, ZNF121, PCDH9, ARID3A, RAD54L2, HIF3A, KCNH6, SYT14, ITPRIPL1, ANKRD1, RAB12, CD47, DPPA4, RRN3P3, MSR1, NEDD4L, AC005086.2, CDIN1,
MYOG, RBM22P2, BTBD9, GPR35, ZBTB8A, ADAMTS4, GPR83, CFAP251, TTC17, BROX, PCDHB1, LRRC4C, RP11-484L7.1, MIX23, CELF4, IL1RAPL1, SHOX, RP11-617J18.1, SLC2A4, MAST4, CHMP4B, RP13-93L13.2, FANCD2, SIX3, NTNG1,
RP11-694O4.1, METTL2A, MYO15A, RP11-93O17.2, CTD-2521M24.4, CHST5, UBE2D4, CEP43, TTC39C, SRGAP1, VSX2, SLITRK2, FGF8, NABP1, SCN11A, EYA1, NOX4, CCDC170, BPNT1, PARD6B, RBM46, MED19, PKD1L2, PRXL2C, SNX31,
KLF17, ZNG1C, SLC60A2P1, LPIN3, AXL, RP11-354K4.1, HYCC2, AL353898.1, SLITRK5, KCNMB1, HS3ST3B1, LPAR3, ME2, RP11-111M22.2, MARVELD2, AC008686.1, SLC60A1, COMMD4, RHOXF2B, CFAP157, ONECUT3, AFMID, BUB1, RAB2B, AGPAT5,
GPM6B, GJD2, TPH1, LAMB4, CD300E, AURKB, DCUN1D3, GRM3, C10orf67, NR6A1, MARCKSL1P2, MORC2, USP49, RP11-628J14.1, SENP7, LIPH, PIAS2, CNDP1, MAP7D2, DCD, AIPL1, MACC1, NOVA1, APOBEC3D, RPL21P10,
SCLY, CNNM2, LLNLF-187D8.1, TBX6, NECAB1, PAX5, KRT18P55, CTD-2651B20.5, TCL1A, CICP27, SP110, SENP2, LIN28A, FOXP1, SPIB, ZC2HC1B, CCDC28A-AS1, RP11-458F8.3, RPS6KL1, TAF12, AK9, MTND5P13, MYO3B, IL5RA, GRIN2A,
DAZL, DDX43, SPANXN1, AC111200.2, AKAP5, RP11-346D6.4, STRN3, FCF1, MLLT3, LRTM1, RPL31P61, ZSCAN5B, CCNI2, ST13P2, SPATA3, RP11-473P24.2, THRB, CACNA1D, IL10, SPINK9, OTX2, SLC25A14P1, STMP1, TEX14, DEPDC4
